Parataenial nucleus
Mus musculus, Enrichr library Allen Brain Atlas

Set type: genes expressed above or below the brain average in a brain structure
Resource: http://www.brain-map.org/

Up-regulated or higher (300):
1700024G13Rik, Aadacl4, Acbd3, Acsl3, Adgra1, Adgrd1, Adra2b, Agfg1, Ak7, Akr7a5, Amigo2, Amotl1, Ap2m1, Apold1, Arvcf, Atp10a, Atp11a, Avpi1, Axin2, Bank1, C10ORF107, C10ORF90, C15ORF26, C17ORF80, C1ORF192,
C1qtnf7, C20ORF194, C20ORF96, C2ORF40, C2ORF72, C2ORF81, C9ORF117, C9ORF135, C9ORF142, Ca9, Cacna1g, Cacng4, Calb1, Calb2, Camk2d, Capsl, Carmil3, Casd1, Cbx4, Ccdc136, Ccl25, Cd55, Cdhr4, Cep152, Cfap52,
Cfap65, Chrna9, Chrnb2, Chst10, Clk2, Clmn, Cnn2, Cntn3, Cntn4, Cntnap3, Col12a1, Crb1, Creg1, Ctdsp1, Ctnnb1, Ctnnbip1, Ctnnd1, Cyld, Cyth2, Dbi, Dctd, Ddah1, Dennd1a, Dennd1b, Dgcr8,
Cit, Dlec1, Dnali1, Dpyd, Dsg2, Dync1li1, Dynlrb2, Enkur, Eomes, Epgn, Epha1, Ero1b, Fam131b, Fanci, Fap, Fbxl13, Fem1c, Flnb, Fmnl3, Foxj1, Fryl, Fsip1, Fzd7, Galr1, Gbx1,
Gbx2, Rgs16, Gdpd2, Gjd4, Gpc1, Gpr151, Gpr153, Grid2ip, Grin2d, Grk5, Grm1, Grtp1, Gss, Gstm2, Gsto1, Gtf2ird1, Hfm1, Hrh3, Hsh2d, Ibsp, Id4, Idh2, Igfbp5, Il10ra, Inpp4b,
Inpp5a, Insrr, Irag1, Irf8, Itga8, Itsn1, Kcnj12, Kcnk16, Kcnmb1, Kif6, Kif9, Kiss1, Klkb1, Kpna2, L1cam, Lef1, LOC102288414, Lrfn5, Lrguk, Lrrc23, Lrrc36, Lrrc46, Lrtm2, Ly6g6c, Magel2,
Man2b2, Maoa, Maob, Gck, Mapk15, Mcub, Meig1, Mesp1, Mgat5b, Mical2, Atr, Morn4, Mthfr, Musk, Myo7a, Ndst1, Necab1, Nkd1, Npb, Ntng1, Ntrk1, Nxph1, Odad1, Odad2, Odf1,
Oprm1, Or13j1, Or4k5, Oxr1, P2ry1, P4ha2, Pak1ip1, Pakap, Pappa2, Pcsk2, Pde4b, Pde9a, Pdp1, Pglyrp3, Phka2, Phlpp1, Pik3cb, Plekhg1, Plxnb2, Pmvk, Pola1, Postn, Ppil6, Prkcd, Prkch,
Prkg2, Prox1, Prps2, Ptpn3, Ptpn4, Pyy, Rab3c, Rabif, Ramp3, Rarres2, Rasd2, Rasl11a, Rassf9, Rbfox1, Rbm6, Rcn1, Reg4, Reps2, Rest, Rflnb, Ripor2, Rora, Rorb, Rreb1, Runx2,
S100a13, Samd5, Saxo4, Scn3a, Sdc2, Serpinh1, Serpini2, Sh3d19, Shc1, Shisal1, Slc13a5, Slc23a2, Slc29a1, Slc2a13, Slitrk6, Sntb1, Snx29, Snx31, Snx33, Sorbs3, Sox2, Spag8, Stard10, Stard6, Stoml3,
Stx3, Sub1, Syt10, Syt7, Taok2, Tcf7l2, Tdrd7, Tekt1, Polk, Tgds, Tgfb1, Tgfb1i1, Thada, Thbs2, Timp3, Tlcd2, Tm4sf1, Tm4sf20, Tm7sf3, Tmem150c, Tmem236, Tmem67, Tmem8b, Tnfsf8, Tnnt1,
Tox, Tox3, Traip, Treml1, Trp53i13, Trps1, Trpv2, Tsg101, Tshr, Tsku, Tspan4, Ttc21a, Ttc29, Ubxn10, Vangl1, Vwa3a, Wwc1, Ybey, Zbtb1, Zfhx3, Zfp423, Zfp804a, Zic1, Zmat4, Zmym6

Down-regulated or lower (300):
Tnfsf12, Jaml, Krt4, Abhd11, Lgals4, Dpysl4, Syn3, Ptgir, Pigt, Syap1, Plcz1, Chchd5, Slc39a6, Cntln, Asb12, Mob1b, Scgb1a1, Afdn, Enpp1, Mst1r, Ghsr, Slc22a16, Ccdc127, Cd164l2, Dach1,
Obscn, Kcnc4, Xk, Haus7, Depdc1a, Samd4b, Ppm1d, Gcgr, Fbxo2, Aoah, Atp8b3, Tmem86b, Mcm5, Med9, Ecm1, Tbp, Senp1, Tmprss11f, Txnl4a, L3mbtl4, Dpf2, Camk1d, Tpbg, Slitrk5, Cox16,
Tfec, Camp, Soat2, Cenpw, Wdr27, Otud6b, Sox6, Xpa, Ei24, Npnt, Ccs, Spire2, C8ORF33, Cenpq, Slc45a3, Pcdh7, Zfp217, C1qbp, Nudt21, Pdzk1, Ap4b1, Mme, Rax, Stn1, Pofut1,
Carns1, Ypel5, Cxcr2, Zfand2b, C6ORF47, Skap2, Guca1b, Irf9, REN, Lsm4, Serpine1, Dnajc12, Smarcc1, Arrdc2, Foxred2, Egln2, Dsc1, Lrrc61, Ulbp1, Chst15, Wdr18, Pxk, Enox2, Pskh1, Ldoc1,
Hoxd1, Ndst4, Tomm70a, Zfp326, Or52b2, Hapln1, Wdr73, Mtf1, Mgst3, Ubac1, Lman1, Tnfrsf11b, Tomm40, CXORF56, Sirt1, Siah3, Mrps35, Nfkbiz, Gls2, Kcnv2, Bcl7b, Syt2, Galnt4, Klhl1, Dcp2,
L2hgdh, Slc26a6, Slc19a2, Adcy3, Def6, Pdk3, Tmem65, Dcun1d3, Chrna7, Tmem218, Hnrnph2, Cdc45, Ccdc33, Reep6, Tigd5, Rara, Tor1b, Hmox2, Muc6, Fpgt, Herpud2, Slc36a4, C18ORF8, Irf2, Igsf3,
Trnau1ap, Cad, Prrg2, Tmc5, Dmgdh, Tsen2, Pfkfb3, Rnase10, Mab21l3, Adgrg2, Plac8l1, Best2, Prelid3a, Timm50, Dlx5, Slc7a14, Sigmar1, Htr3b, Cdkn2aip, C17ORF67, Tmem140, Minpp1, Tmem135, Esrp2, Pde11a,
Evpl, Heatr5a, Pklr, Slc6a8, Mstn, Mpl, Mepce, C3ORF62, Pxn, Spata19, Adgrl2, Stk3, Tex12, Dis3l, Mei1, Zfp770, Poldip2, Aurkb, Commd5, Hspb6, Klk5, Scnn1b, Gbp5, Rgs18, Ipmk,
Fbxw5, Psmd10, Tnfrsf12a, Hoga1, Ephb4, Anks1, Cubn, Ube3b, Tcerg1, Lck, Rps6ka6, Vdr, Irak1, Fut1, Nudt19, Kctd18, Tmprss6, Invs, Col4a2, Cby2, Fgb, Zng1, Ssbp2, Lca5l, Cyp11a1,
Socs5, Sash3, Rpusd3, Zdhhc20, Shroom2, Cd22, Csk, Gnaz, Lifr, Pgghg, Pafah1b3, Gins4, Nrap, Htra4, Dedd2, Ano7, Lin28a, Ush2a, Insr, Zfp202, Dnajb4, Agtr1a, Adam18, C1ORF56, Kcnab3,
Nptx1, Slc25a37, Igf2bp3, Ndufa8, Ttc23, Mrpl22, Stambpl1, Lrrc66, Lig1, Cckar, Fanca, Ano9, Dnajc19, Wee1, Sox14, Sv2c, Slc6a15, Atpaf2, Tcf23, Tsc22d2, Msrb2, Hoxd4, Phospho1, Or4b1, Manea,
Stat1, Tirap, Cnksr2, Gatad2a, Spp2, Rasl12, Tmem178, Slc28a2, Sdsl, Mapk14, Aplnr, Barhl1, Wdr62, Ccdc63, Lysmd2, Septin6, Rabep2, Cidec, Cndp2, Hdac10, Pomt1, Kifc1, Jrk, Zfat, Ttll4
